GO term: late endosome to vacuole transport via multivesicular body sorting pathway
Species: Rattus norvegicus
Database: Gene Ontology annotations
Description: The directed movement of substances from endosomes to vacuoles by a pathway in which molecules are sorted into multivesicular bodies, which then fuse with the vacuole.
Identifier: GO:0032511
Synonyms: endosome to vacuole transport via MVB sorting pathway
Parent terms: is a endosome transport via multivesicular body sorting pathway; is a late endosome to vacuole transport
Child terms with annotated genes: protein transport to vacuole involved in ubiquitin-dependent protein catabolic process via the multivesicular body sorting pathway (6)
Aspect: biological process
Evidence codes: IBA biological aspect of ancestor; IEA electronic annotation

Genes annotated directly (1):
- Vta1 (vesicle trafficking 1): involved in, IEA

Genes annotated directly: involved in, IBA (4):
Chmp4bl1 Chmp4c Chmp5 Chmp7

Further genes annotated to more specific terms (6):
Vps36, Vps28, Stam, Ptpn23, Vps25, Snf8
